CAK-ERCC2 complex
Schizosaccharomyces pombe, Gene Ontology annotations

A protein complex formed by the association of the cyclin-dependent protein kinase activating kinase (CAK) holoenzyme complex with ERCC2.

Identifier: GO:0070516
Synonyms: cyclin-dependent protein kinase activating kinase holoenzyme-ERCC2 complex
Parent terms: is a nuclear protein-containing complex
Aspect: cellular component
Evidence codes: IBA biological aspect of ancestor

Genes annotated directly (1):
- pmh1 (transcription factor TFIIK complex ubiquitin-protein ligase E3 subunit, Pmh1): part of, IBA
